Organism: Escherichia coli K-12
Source: Gene Ontology annotations
Aspect: molecular function
Evidence codes: IBA biological aspect of ancestor; IDA direct assay; IEA electronic annotation; IMP mutant phenotype

Genes annotated directly (1):
- udk: enables, IMP PMID:177407; IDA PMID:211379; IEA; IBA

GO term: uridine kinase activity
Catalysis of the reaction: ATP + uridine = ADP + UMP.
Identifier: GO:0004849
Synonyms: uridine phosphokinase activity
Parent terms: is a nucleoside kinase activity
